Organism: Homo sapiens
Source: Human Reference Atlas ASCT+B tables
Organ: allen brain
References: Bakken, Trygve E et al. 2021. “Comparative Cellular Analysis of Motor Cortex in Human, Marmoset and Mouse.” Nature 598 (7879): 111–19. https://doi.org/10.1038/s41586-021-03465-8.; https://doi.org/10.1038/s41586-021-03465-8

Gene markers (2):
LOC105369890 LOC105371663

Cell type: Exc L5 THEMIS LINC01116, allen brain
Located in: Primary motor cortex
